epithelial cilium movement involved in determination of left/right asymmetry
Danio rerio, Gene Ontology annotations

The movement of cilia of epithelial cells of the Left Right Organizer (LRO), also referred to as the node in mouse or the Kupffer's vesicle in zebrafish, resulting in the leftward fluid flow across the LRO and generation or transport of a signal which determines asymmetry in an organism's body plan with respect to the left and right halves.

Identifier: GO:0060287
Synonyms: cilium movement involved in determinationof L/R asymmetry
Parent terms: is a epithelial cilium movement involved in extracellular fluid movement; part of determination of left/right symmetry
Aspect: biological process
Evidence codes: IBA biological aspect of ancestor; IGI genetic interaction; IMP mutant phenotype; ISS sequence or structural similarity

Genes annotated directly (16):
- ccdc39 (coiled-coil domain 39 molecular ruler complex subunit): involved in, IMP PMID:21131972; IBA
- ccdc40 (coiled-coil domain 40 molecular ruler complex subunit): involved in, IMP PMID:21131974; IBA
- cep131 (centrosomal protein 131): acts upstream of or within, IMP PMID:19254375
- cep70 (centrosomal protein 70): acts upstream of or within, IMP PMID:19254375
- cfap53 (cilia and flagella associated protein 53): acts upstream of or within, IMP PMID:26531781
- dnaaf11 (dynein axonemal assembly factor 11): acts upstream of or within, ISS
- dnah6 (dynein, axonemal, heavy chain 6): acts upstream of or within, IMP PMID:26918822
- dnah9 (dynein, axonemal, heavy chain 9): acts upstream of or within, IMP PMID:15716348
- gle1 (GLE1 RNA export mediator): acts upstream of or within, IGI with ZFIN:ZDB-MRPHLNO-050830-1, ZFIN:ZDB-MRPHLNO-120406-2, ZFIN:ZDB-MRPHLNO-120406-3 PMID:28035044; IMP PMID:28035044
- ippk (inositol-pentakisphosphate 2-kinase): acts upstream of or within, IGI with ZFIN:ZDB-MRPHLNO-050830-1, ZFIN:ZDB-MRPHLNO-120406-2, ZFIN:ZDB-MRPHLNO-120406-3 PMID:28035044; IMP PMID:28035044
- mcamb (melanoma cell adhesion molecule b): acts upstream of or within, IMP PMID:28589943
- myo1d (myosin 1D): involved in, IMP PMID:29769531
- ofd1 (OFD1 centriole and centriolar satellite protein): acts upstream of or within, IMP PMID:18971206 | involved in, IBA
- poc1b (POC1 centriolar protein B): acts upstream of or within, IMP PMID:20008567
- rfx3 (regulatory factor X, 3 (influences HLA class II expression)): involved in, ISS
- rpgrb (retinitis pigmentosa GTPase regulator b): acts upstream of or within, IMP PMID:19815619
